# apoptosis reduced WBPhenotype:0000182

Organism: Caenorhabditis elegans
Source: WormEnrichr library Phenotypes WormBase 2018
Set type: genes associated with a phenotype

Genes (212):
abcf-3, abl-1, act-4, act-5, agef-1, algn-2, ant-1.1, apb-1, apc-1, aps-3, arf-1, atln-1, atp-2, bath-44, bub-1, C32D5.11, C47G2.3, ccf-1, cct-2, cct-4, cdc-25.1, ced-3, ced-4, ced-9, ceh-34,
chk-1, chs-1, cnt-1, cogc-4, copa-1, copb-2, copg-1, copz-1, cps-6, csn-6, csp-1, ctps-1, cyc-2.1, cyk-3, cyk-4, czw-1, dars-1, dlc-1, dut-1, dvc-1, E03H4.8, ect-2, eef-1A.1, eef-2, eel-1,
egg-3, egl-1, eif-1, eif-2beta, eif-3.B, eif-3.C, eif-3.D, eif-3.E, eif-3.I, evl-20, F26C11.3, F32D8.13, F32D8.5, F37C12.14, fasn-1, gbf-1, gcn-1, gex-5, gld-3, glh-1, glh-2, glp-4, grl-10, his-47, his-57,
his-61, his-65, his-68, hrdl-1, hsp-1, hsp-4, hsp-90, imb-3, ing-3, inx-14, inx-8, inx-9, let-607, let-70, lin-35, lpd-2, lpd-7, lpin-1, lsm-5, mdt-19, mek-2, met-1, mog-5, mpk-1, mup-4,
nars-1, nhl-1, nhr-112, nmt-1, nmy-2, noah-2, noca-1, nsf-1, nssp-34, nst-1, orai-1, ostb-1, pars-1, pas-6, pbs-1, pbs-2, pbs-5, pcf-11, pch-2, perm-5, pes-8, pig-1, pigb-1, plc-3, pnk-1,
pop-1, puf-11, puf-3, rab-1, rab-11.1, rab-6.2, rab-8, rbx-1, rei-2, rhgf-3, rike-1, rmd-1, rog-1, rpc-2, rpl-10a, rpl-12, rpl-13, rpl-15, rpl-17, rpl-18, rpl-18A, rpl-19, rpl-21, rpl-23A.2, rpl-26,
rpl-31, rpl-35, rpl-39, rpl-6, rplp-0, rpm-1, rpoa-2, rps-10, rps-11, rps-15, rps-16, rps-17, rps-19, rps-2, rps-20, rps-23, rps-26, rps-27A, rps-28, rps-3, rps-3A, rps-5, rps-6, rps-7, rps-8,
rps-9, rpsa-1, sec-5, sly-1, snap-1, snr-4, snr-5, snr-7, spcs-3, sptf-3, syx-5, T01C3.11, T11G6.5, T26G10.1, tbg-1, tiar-1, tkr-3, tost-1, trcs-1, ubq-2, ucr-1, unc-32, uri-1, vha-11, vha-12,
vha-14, vps-4, vtip-1, wdr-5.1, Y48G8AL.7, Y51A2A.4, Y51H7C.41, Y54G2A.15, Y73B3A.9, Y7A9C.1, ZC434.4, zmp-2
